Organism: Rattus norvegicus
Source: Gene Ontology annotations
Aspect: molecular function
Evidence codes: IBA biological aspect of ancestor; IDA direct assay; IEA electronic annotation; IMP mutant phenotype; IPI physical interaction; ISO sequence orthology; ISS sequence or structural similarity; TAS traceable author statement

Genes annotated directly (20):
- Yes1 (YES proto-oncogene 1, Src family tyrosine kinase): enables, IPI with Egfr PMID:21037565
- Nrg2 (neuregulin 2): enables, IDA PMID:9348101
- Pigr (polymeric immunoglobulin receptor): enables, IPI with Egfr PMID:21037565
- Ms4a1 (membrane spanning 4-domains A1): enables, IPI with Egfr PMID:21349584
- Sos1 (SOS Ras/Rac guanine nucleotide exchange factor 1): enables, IPI with Egfr PMID:26442853
- Cd44 (CD44 molecule): enables, IPI with Egfr PMID:21349584
- Sla (src-like adaptor): enables, IBA
- Fer (FER tyrosine kinase): enables, ISS; IEA; ISO
- Plscr1 (phospholipid scramblase 1): enables, ISS; ISO
- Areg (amphiregulin): enables, IDA PMID:15509566; IBA; IEA
- Grb2: enables, IPI with Egfr PMID:21258655; ISS; IBA; ISO
- Ereg (epiregulin): enables, ISS; IBA; IEA; ISO
- Tgfa: enables, TAS PMID:11487584; TAS PMID:2103501; IDA PMID:3299049; ISS; 2 more
- Btc (betacellulin): enables, IDA PMID:11564606
- Shc1 (SHC adaptor protein 1): enables, IPI with Egfr PMID:7513704
- Egf: enables, TAS PMID:12297494; IDA PMID:2260661; IEA; ISO
- Erbb4 (erb-b2 receptor tyrosine kinase 4): enables, IBA; ISO
- Itga5 (integrin subunit alpha 5): enables, IPI with Egfr PMID:21349584
- Hbegf: enables, IMP PMID:15486316; IBA; IEA; ISO
- Efemp1 (EGF-like fibulin extracellular matrix protein 1): enables, ISS; ISO

Genes annotated directly: enables, IEA; ISO (7):
- Sack1b (scaffolding CK1 anchoring protein B)
- Snx1 (sorting nexin 1)
- Epgn (epithelial mitogen)
- Arf4 (ARF GTPase 4)
- Snx4 (sorting nexin 4)
- Agr2 (anterior gradient 2, protein disulphide isomerase family member)
- Cblc (Cbl proto-oncogene C)

Genes annotated directly: enables, ISO (10):
Rnf126, Vav2, Socs5, Cnot9, Lingo1, Snx2, Atxn2, Vav3, Tnk2, Ccdc88a

GO term: epidermal growth factor receptor binding
Binding to an epidermal growth factor receptor.
Identifier: GO:0005154
Synonyms: EGF receptor binding; EGFR binding; TGF-alpha receptor binding; TGFalpha receptor binding; transforming growth factor alpha receptor binding
Parent terms: is a growth factor receptor binding
